Organism: Homo sapiens
Source: ChEA3 tissue library, skin
Content: genes co-expressed with the factor in samples of this tissue

Co-expressed genes (300):
JMJD1C, ALMS1, ZNF107, SLFN13, ZNF121, ZNF678, MDN1, STRBP, ADGRV1, ZNF589, ZBTB44, N4BP2, BPTF, ZNF253, DMTF1, PHF3, TET1, UBR5, ZNF141, ADCY2, RBM26, CR848007.2, ULK4, GRK3, KIAA0825,
MED12L, ACVR2B, CECR2, LRBA, CAND1, VPS13A, USP9X, KDM6A, ADGB, ZNF43, AQR, PCM1, AC124312.1, ZNF254, TUNAR, HLA-DPB2, ANKRD18CP, ZNF525, FAM184A, PEX1, ZNF462, CTD-2554C21.2, SFR1P1, NFE2L3, WNK3,
RP11-195B21.3, POU2F1, KNDC1, LIN28A, AGTPBP1, VASH2, CFAP91, RAB11FIP4, RP11-627K11.3, DNAH11, PAXBP1, SPEF2, CHD7, GOLGA2P5, WDR86, AC026348.1, PDE7A, ZDHHC11, ZNF440, FOXJ1, TRIM71, USP44, PRDM14, BEND4, ZNF714,
PIK3C2A, IQGAP2, USP24, OR7E12P, SHANK2, GCNT2, NANOG, HYDIN, BCLAF1, GRID2, SALL4, ADD2, NR6A1, PRR14L, LIN28B, PPP2R2B, RFX3, L1TD1, KNOP1, UBXN2B, QSER1, ZNF780A, RIF1, AASS, CGNL1,
CEP350, PIPOX, CCDC39, DNMT3B, PLEKHS1, BPIFB1, DNAH2, ZNF644, GABRB3, NSD1, RP5-1155K23.4, ZNF788P, DRC7, MGA, SFTPB, LIG3, PSIP1, VWA3A, ZNF695, PPP1R9A, ATR, PAIP2B, DTHD1, BNIP3P9, SERPINI2,
RP11-639F1.3, LRP6, UNC5D, RP11-481N16.1, NXF2B, WDR33, ANKRD20A7P, VWA3B, ARFGEF3, IGF2BP1, ERICH3, ZBBX, CFAP276, DNAH3, CFAP43, SNTN, CIMIP1, ECT2L, ZNF92, DNAH12, NSUN7, RP1, KIF21B, AC007875.2, MYSM1,
USF3, ARID3B, AQP4, ZNF732, DZIP3, C1GALT1, GULP1, NLN, MUC4, TMEM232, RPS24P14, TARBP1, TERF1, MTARC1, CACNA1B, CFAP100, ANKRD17, VWDE, ZFP42, PARGP1, ANK3, DCDC1, FZD5, DNAI1, RIMS4,
RABGAP1L, CLXN, JAKMIP2, HPN, CHST9, SCGB1A1, SLC34A2, NPHP3, DNAH6, USP37, CRIPTO, CLIC6, DENND11, BBS9, NKTR, STK33, SCGB3A1, FREM2, CCDC17, MYO5C, CDHR3, ZNF551, PHIP, SPMIP6, KCNN3,
STOX2, JARID2, GPR63, SPAG17, ZNF626, MATR3, RLF, HMGB3P7, TMEM161B, C6, TRIM24, INTS2, AC073464.11, KANSL1L, TUT4, TTC21B, ZNF649, LARP7, KMT2C, PCDHA11, STOX1, PREX2, CTD-2561J22.2, UNC13A, ZBTB37,
ZNF138, CNTNAP2, RESF1, TEX9, SECISBP2, RP11-255A11.4, ZNF562, TNNI3, ZNF850, ATF7IP, DYDC2, TEX15, WRN, CRIP3, CFAP47, MSH2, PLEKHG7, ZNF8, UBXN10, EGFEM1P, SETD5, WDR89, ANKRD26P4, CEP126, NMBR,
SF3B1, SINHCAF, IGSF1, JADE1, AKAP9, FUBP1, CFAP126, CAPSL, CFAP73, FAR2P2, DCP2, DIAPH2, STOML3, RP11-640N20.6, NAIP, CYP4F60P, KCNG3, CFAP70, LCK, ZNF587, RP11-405F3.2, KIF5C, RAB3C, SETDB1, POU2AF3,
PIM2, ZNF776, IRAK1BP1, UBN2, CP, BNIP3P17, PRKCQ, TMEM14EP, SFMBT1, PGM2L1, VRTN, ARFGEF1, DNAH5, C1orf87, B4GALNT2, FNBP1L, PCYT1B, WDR49, CR392000.1, BRWD1, ATCAY, MUC16, PHC1, MS4A8, FAM81B

Transcription factor: ZNF721 (zinc finger protein 721)
